Gene set: CD163 Mediating An Anti-Inflammatory Response
Species: Homo sapiens
Database: Enrichr library Reactome Pathways 2024
Set type: genes taking part in a curated pathway
Resource: https://reactome.org/download-data

Genes (9):
MYH9, IL10, ADAM17, MAPK14, CD163, RHBDF2, FURIN, PLK2, IL6
